Increased Miniature Inhibitory Postsynaptic Current Frequency MP:0014382
Mus musculus, Enrichr library MGI Mammalian Phenotype Level 4 2024

Set type: genes associated with a phenotype
Resource: http://www.informatics.jax.org/

Genes (11):
Atp1a3, Chd8, Gabrg2, Lhfpl4, Lhx6, Lrfn3, Rbfox3, Rem2, Shank3, Syngap1, Tbr1
